PMC6240117-41598 2018 35127 MOESM1 ESM.docx-0-Different Peak Expression For Left And Right AA TEAD1
Homo sapiens, Enrichr library Rummagene transcription factors

Study: PMC6240117
Set type: gene sets mined from supplementary tables of open-access papers
Resource: https://rummagene.com/

Genes (16):
- ACTA2 (actin alpha 2, smooth muscle)
- ANGPT1 (angiopoietin 1)
- ANGPT2 (angiopoietin 2)
- CASP3 (caspase 3)
- CDH5 (cadherin 5)
- ELN (elastin)
- FBN1 (fibrillin 1)
- FN1 (fibronectin 1)
- HAND2 (heart and neural crest derivatives expressed 2)
- HOXA3 (homeobox A3)
- MMP2 (matrix metallopeptidase 2)
- NOS3 (nitric oxide synthase 3)
- SHH (sonic hedgehog signaling molecule)
- TBX1 (T-box transcription factor 1)
- TIMP3 (TIMP metallopeptidase inhibitor 3)
- VCL (vinculin)
